GO term: metallopeptidase activity
Species: Candida parapsilosis CDC317
Database: Gene Ontology annotations
Description: Catalysis of the hydrolysis of peptide bonds by a mechanism in which water acts as a nucleophile, one or two metal ions hold the water molecule in place, and charged amino acid side chains are ligands for the metal ions.
Identifier: GO:0008237
Parent terms: is a peptidase activity
Child terms with annotated genes: metalloendopeptidase activity (4); metalloexopeptidase activity (13); metal-dependent deubiquitinase activity (2)
Aspect: molecular function
Evidence codes: IEA electronic annotation

Genes annotated directly: enables, IEA (11):
- APE2 (metallo-aminopeptidase)
- CPAR2_101280 (uncharacterized protein)
- CPAR2_603520 (metalloendopeptidase)
- CPAR2_700170 (proteasome regulatory particle lid subunit)
- CPAR2_805870 (M1 family metallopeptidase)
- CPAR2_807800 (uncharacterized protein)
- JAB1 (COP9 signalosome catalytic subunit)
- LKH1 (bifunctional aminopeptidase/epoxide hydrolase)
- PRD1 (metalloendopeptidase)
- PRP8 (U4/U6-U5 snRNP complex subunit)
- RPN8 (proteasome regulatory particle lid subunit)

Further genes annotated to more specific terms (19):
AFG3, APE3, CPAR2_107430, CPAR2_210590, CPAR2_213130, CPAR2_213430, CPAR2_400640, CPAR2_401540, CPAR2_401550, CPAR2_404050, CPAR2_404380, CPAR2_406720, CPAR2_407450, CPAR2_600190, CPAR2_600960, CPAR2_700180, ECM14, UBP13, YME1
